Organism: Homo sapiens
Source: Probes & Drugs

Targets (14):
- AMPC: inhibitor; covalent; biochemical pActivity 5.72
- DNAB: biochemical pActivity 5.31
- FFP: biochemical pActivity 4.69
- FTL (ferritin light chain): biochemical pActivity 4.55
- HPGD (15-hydroxyprostaglandin dehydrogenase): biochemical pActivity 5.3
- HSD17B10 (hydroxysteroid 17-beta dehydrogenase 10): biochemical pActivity 5.8
- HTT (huntingtin): biochemical pActivity 5.0
- LMNA (lamin A/C): biochemical pActivity 4.85
- MAPT (microtubule associated protein tau): biochemical pActivity 4.35
- MITF (melanocyte inducing transcription factor): cellular pActivity 4.94
- NPSR1 (neuropeptide S receptor 1): biochemical pActivity 4.9
- RAD51 (RAD51 recombinase): biochemical pActivity 5.02
- RORC (RAR related orphan receptor C): biochemical pActivity 5.32
- TGR: biochemical pActivity 6.0

Compound: PD195330
